# congenital stromal corneal dystrophy

Organism: Xenopus tropicalis
Source: Alliance of Genome Resources disease annotations
Evidence codes: IEA electronic annotation

A stromal dystrophy that is characterized by the presence of bilateral corneal opacities that can be seen at or shortly after birth.

Associated genes (1):
- dcn (decorin): implicated via orthology, IEA based on DCN (Hsa), Dcn (Mmu)

Identifier: DOID:0060445
Synonyms: congenital hereditary stromal dystrophy; congenital hereditary stromal dystrophy of the cornea; congenital stromal dystrophy of the cornea; CSCD; DCN-RELATED CONDITION; decorin-associated congenital stromal corneal dystrophy
Parent terms: is a stromal dystrophy; is a physical disorder
